# phosphorus-oxygen lyase activity

Organism: Gallus gallus
Source: Gene Ontology annotations
Aspect: molecular function
Evidence codes: IEA electronic annotation

Catalysis of the cleavage of a phosphorus-oxygen bond by other means than by hydrolysis or oxidation, or conversely adding a group to a double bond.

Genes annotated directly: enables, IEA (19):
- A0A8V0Z941
- ADCY1 (adenylate cyclase 1)
- ADCY2 (adenylate cyclase 2)
- ADCY3 (adenylate cyclase 3)
- ADCY5 (adenylate cyclase 5)
- ADCY6 (adenylate cyclase 6)
- ADCY7 (adenylate cyclase 7)
- ADCY8 (adenylate cyclase 8)
- ADCY9 (adenylate cyclase 9)
- CD38 (CD38 molecule)
- GUCY1A2 (guanylate cyclase 1 soluble subunit alpha 2)
- GUCY1A3 (guanylate cyclase 1 soluble subunit alpha)
- GUCY1B3 (guanylate cyclase 1 soluble subunit beta)
- GUCY1B4 (guanylate cyclase 1, soluble, beta 4)
- GUCY2C (guanylate cyclase 2C)
- GUCY2D (guanylate cyclase 2D, retinal)
- LOC107055115
- LOC431640 (natriuretic peptide receptor A/guanylate cyclase A-like)
- NPR2 (natriuretic peptide receptor 2)

Further genes annotated to more specific terms (5):
- RNASET2 (ribonuclease T2)
- TSEN2 (tRNA splicing endonuclease subunit 2)
- A0A8V0Y3Y6
- TKFC (triokinase and FMN cyclase)
- MOCS1 (molybdenum cofactor synthesis 1)

Identifier: GO:0016849
Parent terms: is a lyase activity
Child terms with annotated genes: tRNA-intron lyase activity (1); adenylate cyclase activity (9); guanylate cyclase activity (10); ribonuclease T2 activity (1); FAD-AMP lyase (cyclizing) activity (1); cyclic pyranopterin monophosphate synthase activity (1)
